Organism: Homo sapiens
Source: Enrichr library Rummagene kinases
Set type: gene sets mined from supplementary tables of open-access papers
Resource: https://rummagene.com/

Genes (47):
NACA, PPFIBP1, BCLAF1, UBR5, SMC3, STOM, SNX17, MECOM, KLF3, BMP2K, PPP2R5E, CHD4, RPS28, WDR26, FNBP1L, SLC2A1, SYNE1, C2CD5, THOC5, AMPD2, CCDC88A, TJP1, UBXN7, SPEN, FARSA,
CD44, CLASP2, ITPRID2, CAPZB, FAM110C, EIF3K, DOCK7, NEO1, CTTN, PHF14, GAB1, UBE4B, ARFGEF2, ABLIM1, UPF1, MAGI1, EEF1D, SPAG9, BNIP3, CLASP1, TCF3, ATP6V1G1

Gene set: PMC8452512-JEV2-10-e12146-s001.xlsx-Sheet1-Supplementary List 2 Direct And Indirect Targets Of Oxidized ATM ATM
Study: PMC8452512
